Structure: whole organism (part 25 of 26)
Species: Danio rerio
Database: Alliance of Genome Resources curated wild-type expression
Description: Anatomical structure that is an individual member of Danio rerio.
Identifier: ZFA:0001094
Synonyms: multi-cellular organism
Parent terms: is a anatomical structure
Child terms with annotated genes: male organism (1486); female organism (1711); compound organ (8916); embryonic structure (3546); organism subdivision (6641); anatomical system (9646); portion of organism substance (351); cell (3033)
Aspect: zebrafish anatomy
Further genes annotated only to more specific terms: 4514

Genes expressed here, continued:
- jag1a: (Larval:Day 5, RT-PCR) PMID:37255715; (Larval:Day 5, RT-PCR) PMID:36827861; 8 more
- ltbp1: (Zygote:1-cell, RNA in situ) PMID:35320333; (Gastrula:Shield, RNA in situ) PMID:35320333; 1 more
- mmd: (Segmentation:5-9 somites, RNA in situ) PMID:22814753; (Zygote:1-cell, RNA in situ) PMID:22814753; 1 more
- nip7: (Gastrula:90%-epiboly, RNA in situ); (Gastrula:Germ-ring, RNA in situ); 4 more
- panx2: (Larval:Day 6, RT-PCR) PMID:34769181
- opn1mw4: (Larval:Day 5, RT-PCR) PMID:37141637
- smg1: (Cleavage:8-cell, RNA in situ) PMID:19414594; (Larval:Day 5, RNA-seq) PMID:32571908; 7 more
- echs1 (enoyl-CoA hydratase, short chain 1): (Larval:Day 5, RT-PCR) PMID:19127516
- bop1: (Pharyngula:Prim-15, RT-PCR) PMID:29225165
- lpar1 (lysophosphatidic acid receptor 1): (Pharyngula:Prim-5, RNA in situ); (Segmentation:14-19 somites, RT-PCR) PMID:18606866; 62 more
- sox17: (Zygote:1-cell, RT-PCR) PMID:21726513; (Cleavage:4-cell, RT-PCR) PMID:21726513; 37 more
- col15a1b: (Segmentation:14-19 somites, RT-PCR) PMID:21044700; (Larval:Protruding-mouth, RT-PCR) PMID:21044700; 11 more
- foxo3a: (Segmentation:5-9 somites, RT-PCR) PMID:20674670; (Gastrula:Shield, RT-PCR) PMID:20674670; 35 more
- chrna6: (Pharyngula:Prim-5, RT-PCR) PMID:19301390; (Larval:Days 7-13, RT-PCR) PMID:19301390; 10 more
- maza: (Segmentation:26+ somites, RT-PCR) PMID:22566537; (Blastula:Sphere, RT-PCR) PMID:22566537; 23 more
- arhgap18: (Gastrula:75%-epiboly, RT-PCR) PMID:38444829
- rbmx: (Gastrula:75%-epiboly, RNA in situ) PMID:15895365; (Pharyngula:Prim-25, RNA in situ); 9 more
- gcsha: (Gastrula:Shield, RNA in situ); (Pharyngula:Prim-5, RNA in situ); 32 more
- b2ml: (Segmentation:1-4 somites, RT-PCR) PMID:19201018; (Blastula:Oblong, RT-PCR) PMID:19201018; 10 more
- pgam1b: (Blastula:30%-epiboly, RT-PCR) PMID:17703193; (Cleavage:16-cell, RT-PCR) PMID:17703193
- dync1li1: (Cleavage:4-cell, RT-PCR) PMID:28003657; (Cleavage:64-cell, RT-PCR) PMID:28003657; 5 more
- rbm14a (RNA binding motif protein 14a): (Blastula:1k-cell, western) PMID:31636951; (Blastula:1k-cell, immunohistochemistry) PMID:31636951; 7 more
- syt10: (Blastula:Sphere, RT-PCR) PMID:31301200
- cnot3a: (Larval:Protruding-mouth, RNA in situ) PMID:31231471
- plcb1l: (Hatching:Long-pec, RT-PCR) PMID:34083748; (Blastula:Dome, RT-PCR) PMID:34083748; 8 more
- hic2 (HIC ZBTB transcriptional repressor 2): (Cleavage:64-cell, RNA in situ); (Blastula:Sphere, RNA in situ); 32 more
- fosb: (Pharyngula:Prim-5, RT-PCR) PMID:26208853; (Larval:Day 5, RT-PCR) PMID:39347412; 2 more
- ahsa1a: (Segmentation:1-4 somites, RT-PCR) PMID:35830921; (Larval:Day 5, RT-PCR) PMID:40649845; 13 more
- ugt5a4: (Larval:Day 6, RT-PCR) PMID:24667232; (Hatching:Long-pec, RT-PCR) PMID:24667232; 5 more
- pdlim4 (PDZ and LIM domain 4): (Blastula:1k-cell, RNA in situ) PMID:17045553; (Gastrula:Bud, RNA in situ) PMID:17045553; 2 more
- pcmtd1: (Segmentation:5-9 somites, RNA in situ); (Segmentation:10-13 somites, RNA in situ); 8 more
- hsd11b2: (Pharyngula:Prim-25, RT-PCR) PMID:24167225; (Larval:Protruding-mouth, RT-PCR) PMID:24167225; 21 more
- mcc: (Cleavage:2-cell, RT-PCR) PMID:25183869; (Blastula:1k-cell, RNA in situ) PMID:25183869; 23 more
- bmpr1ba: (Blastula:High, RNA in situ); (Blastula:Oblong, RNA in situ); 33 more
- clvs2 (clavesin 2): (Hatching:Long-pec, RT-PCR) PMID:34874915
- tnfrsf9a: (Juvenile:Days 30-44, RT-PCR) PMID:31348603; (Adult, RT-PCR) PMID:31348603; 1 more
- slc26a6l1: (Juvenile:Days 45-89, RT-PCR) PMID:19801433; (Hatching:Long-pec, RT-PCR) PMID:19801433; 19 more
- asl: (Hatching:Pec-fin, RT-PCR) PMID:23576614; (Adult, RT-PCR) PMID:24465614; 13 more
- stam2: (Blastula:128-cell, RNA in situ); (Gastrula:50%-epiboly, RNA in situ); 32 more
- smdt1a: (Larval:Protruding-mouth, RT-PCR) PMID:27859782; (Hatching:Long-pec, RT-PCR) PMID:30618614
- dre-mir-462: (Gastrula:50%-epiboly, RT-PCR) PMID:26265472; (Cleavage:8-cell, RNA in situ) PMID:26265472; 38 more
- mettl21e: (Pharyngula:High-pec, RNA in situ); (Hatching:Long-pec, RNA in situ); 2 more
- gpr78a: (Segmentation:5-9 somites, RT-PCR) PMID:32494702
- irs1: (Segmentation:5-9 somites, RT-PCR) PMID:29390112; (Gastrula:75%-epiboly, RT-PCR) PMID:29390112; 16 more
- arvcfb: (Blastula:512-cell, RT-PCR) PMID:22911626; (Blastula:Sphere, RT-PCR) PMID:22911626; 14 more
- spsb4a: (Cleavage:2-cell, RNA in situ) PMID:19184407; (Gastrula:75%-epiboly, RNA in situ) PMID:19184407; 11 more
- hdlbpb: (Cleavage:64-cell, RNA in situ); (Blastula:128-cell, RNA in situ); 32 more
- aspdh: (Cleavage:2-cell, RNA in situ); (Blastula:Dome, RNA in situ); 33 more
- gpnmb: (Larval:Day 5, RT-PCR) PMID:39983908
- gabbr2: (Larval:Protruding-mouth, RT-PCR) PMID:33979209; (Adult, RT-PCR) PMID:33979209; 2 more
- adh8b: (Adult, RT-PCR) PMID:16882884; (Larval:Protruding-mouth, RT-PCR) PMID:24594943; 4 more
- pglyrp6: (Hatching:Long-pec, RT-PCR) PMID:17296228; (Pharyngula:Prim-15, RT-PCR) PMID:17296228; 5 more
- usp9: (Segmentation:14-19 somites, RNA in situ) PMID:18041927; (Cleavage:2-cell, RNA in situ) PMID:18041927; 3 more
- cant1a: (Gastrula:Bud, RNA in situ); (Blastula:512-cell, RNA in situ); 32 more
- casp17: (Hatching:Long-pec, RT-PCR) PMID:29791492; (Larval:Protruding-mouth, RT-PCR) PMID:29791492; 2 more
- gaa: (Larval:Protruding-mouth, RT-PCR) PMID:28045567; (Pharyngula:Prim-5, RNA in situ) PMID:28045567; 10 more
- cxcl11.1: (Gastrula:Germ-ring, RT-PCR) PMID:18482437; (Gastrula:90%-epiboly, RT-PCR) PMID:18482437; 10 more
- vrk3: (Blastula:30%-epiboly, RNA in situ); (Pharyngula:High-pec, RNA in situ); 32 more
- ctsd: (Pharyngula:High-pec, RNA in situ); (Segmentation:10-13 somites, RNA in situ); 44 more
- mid1ip1l: (Blastula:Oblong, RNA in situ) PMID:26965374; (Blastula:Dome, RNA in situ) PMID:26965374; 11 more
- smim20 (small integral membrane protein 20): (Larval:Protruding-mouth, RT-PCR) PMID:33385537
- lig4: (Gastrula:Shield, RT-PCR) PMID:30791195; (Hatching:Long-pec, RT-PCR) PMID:30955321; 3 more
- casp8l1: (Blastula:1k-cell, RT-PCR) PMID:29791492; (Cleavage:8-cell, RT-PCR) PMID:29791492; 19 more
- samhd1a: (Larval:Day 5, RT-PCR) PMID:36949945
- rnf115a: (Segmentation:10-13 somites, RNA in situ) PMID:29843777; (Segmentation:5-9 somites, RNA in situ) PMID:29843777
- ugt5g2: (Adult, RT-PCR) PMID:24728488
- bace2: (Pharyngula:High-pec, RT-PCR) PMID:34136475; (Pharyngula:High-pec, RT-PCR) PMID:23406323; 16 more
- mfhas1: (Gastrula:Germ-ring, RNA in situ); (Gastrula:Shield, RNA in situ); 32 more
- mrps18b: (Pharyngula:Prim-5, RT-PCR) PMID:32571933; (Blastula:Sphere, RT-PCR) PMID:32571933; 8 more
- mhc1zja: (Adult, RT-PCR) PMID:24287892
- med1l: (Gastrula:Germ-ring, RNA in situ); (Segmentation:14-19 somites, RNA in situ); 32 more
- im:7158469: (Segmentation:26+ somites, RNA in situ); (Pharyngula:Prim-25, RNA in situ); 5 more
- slc25a37: (Pharyngula:Prim-5, RNA in situ) PMID:16511496; (Pharyngula:Prim-5, RT-PCR) PMID:37563131; 1 more
- pcgf6 (polycomb group ring finger 6): (Segmentation:5-9 somites, RNA in situ) PMID:27442247; (Blastula:Sphere, RNA in situ) PMID:27442247; 5 more
- rcn1: (Pharyngula:Prim-15, RNA in situ); (Adult, RT-PCR) PMID:18282108; 1 more
- txndc12: (Juvenile:Days 30-44, RT-PCR) PMID:30359749; (Cleavage:8-cell, RT-PCR) PMID:30359749; 41 more
- mthfd2: (Pharyngula:Prim-5, RT-PCR) PMID:22480165; (Pharyngula:High-pec, RT-PCR) PMID:22480165; 31 more
- rbks (ribokinase): (Larval:Day 5, RT-PCR) PMID:41533692
- foxp3b: (Juvenile:Days 30-44, RT-PCR) PMID:28365195; (Larval:Day 5, RT-PCR) PMID:28365195; 1 more
- brinp3a.1: (Pharyngula:High-pec, RT-PCR) PMID:25981450; (Segmentation:14-19 somites, RNA in situ) PMID:25981450; 12 more
- umodl1: (Hatching:Long-pec, RT-PCR) PMID:35226401
- gnb3b: (Segmentation:10-13 somites, RT-PCR) PMID:22096073; (Larval:Days 7-13, RT-PCR) PMID:28378834; 3 more
- odc1: (Blastula:1k-cell, RT-PCR) PMID:21268180; (Blastula:1k-cell, RT-PCR) PMID:18155131; 171 more
- sinhcafl: (Larval:Protruding-mouth, RT-PCR) PMID:29483827; (Segmentation:1-4 somites, RT-PCR) PMID:29483827; 35 more
- ap4s1 (adaptor related protein complex 4 subunit sigma 1): (Hatching:Long-pec, RT-PCR) PMID:32216065; (Larval:Protruding-mouth, RT-PCR) PMID:32216065; 3 more
- ifnphi4: (Gastrula:Bud, RT-PCR) PMID:35589132; (Gastrula:Shield, RT-PCR) PMID:35589132; 1 more
- zap70: (Segmentation:20-25 somites, RNA in situ) PMID:20096681; (Segmentation:14-19 somites, RNA in situ) PMID:20096681
- abcc6b.2: (Segmentation:10-13 somites, RT-PCR) PMID:20596085; (Larval:Days 7-13, RT-PCR) PMID:20596085; 19 more
- ap2m1a: (Larval:Day 5, RT-PCR) PMID:41327404
- eef2k: (Larval:Protruding-mouth, RT-PCR) PMID:28429770
- eaf1: (Cleavage:64-cell, RNA in situ) PMID:19380582; (Segmentation:5-9 somites, RNA in situ) PMID:23364330; 8 more
- hp1bp3 (heterochromatin protein 1, binding protein 3): (Segmentation:26+ somites, RNA in situ); (Gastrula:Germ-ring, RNA in situ); 32 more
- sdha: (Gastrula:50%-epiboly, RT-PCR) PMID:17492136; (Gastrula:50%-epiboly, RT-PCR) PMID:19201018; 43 more
- h2ax1: (Gastrula:Germ-ring, RNA in situ); (Cleavage:2-cell, RNA in situ); 32 more
- poc5: (Larval:Day 4, RT-PCR) PMID:29272404; (Pharyngula:Prim-5, RT-PCR) PMID:29272404; 2 more
- ntn1a: (Hatching:Long-pec, RT-PCR) PMID:15973704; (Hatching:Pec-fin, RT-PCR) PMID:15973704; 5 more
- id4: (Larval:Protruding-mouth, RT-PCR) PMID:21468032
- mhc2daa: (Pharyngula:Prim-5, RNA in situ); (Blastula:30%-epiboly, RNA in situ); 33 more
- kcnj15: (Segmentation:5-9 somites, RNA in situ) PMID:34558132
- pth4: (Hatching:Long-pec, RT-PCR) PMID:28148780; (Cleavage:8-cell, RT-PCR) PMID:28148780; 36 more
- mgst2: (Larval:Day 6, RT-PCR) PMID:40784650
- ifit8: (Hatching:Long-pec, RNA-seq) PMID:35377459
- ndufa5: (Blastula:Sphere, RNA in situ); (Gastrula:Shield, RNA in situ); 32 more
- fbxw11a: (Cleavage:64-cell, RT-PCR) PMID:22209980; (Blastula:Dome, RT-PCR) PMID:22209980
- sema3fa: (Hatching:Long-pec, RT-PCR) PMID:33595613; (Pharyngula:Prim-5, RT-PCR) PMID:26733807; 2 more
- vangl2: (Pharyngula:Prim-5, RT-PCR) PMID:25916634; (Gastrula:75%-epiboly, RT-PCR) PMID:29952749
- hspa9: (Hatching:Long-pec, RT-PCR) PMID:18846223; (Adult, RT-PCR) PMID:16882884; 1 more
- entpd2a.2: (Adult, RT-PCR) PMID:16806813; (Adult, RT-PCR) PMID:26769247; 1 more
- obsl1b (obscurin like cytoskeletal adaptor 1b): (Cleavage:32-cell, RNA in situ); (Pharyngula:Prim-5, RNA in situ); 32 more
- elovl6: (Hatching:Long-pec, RT-PCR) PMID:38699158
- rab11fip5b: (Hatching:Long-pec, RT-PCR) PMID:32973079; (Larval:Day 6, RT-PCR) PMID:32973079; 3 more
- trim3a: (Blastula:1k-cell, RNA in situ) PMID:22300786; (Pharyngula:Prim-5, RNA in situ) PMID:22300786; 17 more
- pmch: (Larval:Day 6, RNA-seq) PMID:31030196; (Larval:Day 6, western) PMID:31030196; 1 more
- mre11a: (Gastrula:Shield, RT-PCR) PMID:30791195; (Blastula:Sphere, RT-PCR) PMID:30791195; 4 more
- pnpla3: (Larval:Day 6, RT-PCR) PMID:35269817
- apcdd1l: (Cleavage:8-cell, RNA in situ) PMID:32320685; (Gastrula:Bud, RNA in situ) PMID:32320685; 2 more
- maf1b: (Gastrula:90%-epiboly, RNA in situ); (Gastrula:Bud, RNA in situ); 32 more
- arl6ip1: (Larval:Days 7-13, RT-PCR) PMID:19097054; (Blastula:Sphere, western) PMID:19097054; 61 more
- sb:eu1023 (sb:eu1023): (Blastula:128-cell, RNA in situ); (Blastula:Dome, RNA in situ); 32 more
- fxyd7: (Adult, RT-PCR) PMID:21423371
- frmd8: (Gastrula:50%-epiboly, RNA in situ) PMID:19572019; (Pharyngula:Prim-5, RNA in situ) PMID:19572019; 1 more
- nr3c2 (nuclear receptor subfamily 3, group C, member 2): (Larval:Days 7-13, RT-PCR) PMID:21887296; (Gastrula:Bud, RT-PCR) PMID:18077507; 56 more
- vstm4a: (Blastula:High, RNA in situ); (Gastrula:50%-epiboly, RNA in situ); 32 more
- bmper: (Gastrula:Shield, RT-PCR) PMID:16439480; (Gastrula:Germ-ring, RT-PCR) PMID:16439480; 27 more
- gmppaa: (Gastrula:Shield, RNA in situ); (Cleavage:16-cell, RNA in situ); 32 more
- pdhb: (Cleavage:4-cell, RNA in situ); (Blastula:Sphere, RNA in situ); 35 more
- hmgb2b (high mobility group box 2b): (Hatching:Long-pec, RT-PCR) PMID:20804857; (Hatching:Pec-fin, RT-PCR) PMID:20804857; 39 more
- neurod2: (Larval:Protruding-mouth, RT-PCR) PMID:34172899; (Larval:Day 4, RT-PCR) PMID:34172899
- hoxc6b: (Pharyngula:Prim-25, RT-PCR) PMID:17851529
- rab22a: (Gastrula:75%-epiboly, RNA in situ); (Segmentation:14-19 somites, RNA in situ); 32 more
- ifng1: (Hatching:Pec-fin, RT-PCR) PMID:19779068; (Hatching:Pec-fin, RT-PCR) PMID:20728541; 56 more
- endou2: (Larval:Protruding-mouth, RT-PCR) PMID:24223173; (Hatching:Long-pec, RT-PCR) PMID:24223173; 2 more
- nsfb: (Hatching:Long-pec, RT-PCR) PMID:26618645
- zdhhc14: (Cleavage:16-cell, RT-PCR) PMID:27235108; (Blastula:30%-epiboly, RT-PCR) PMID:27235108; 18 more
- slc25a12: (Gastrula:Germ-ring, RNA in situ); (Gastrula:90%-epiboly, RNA in situ); 13 more
- gorasp2: (Larval:Day 5, RT-PCR) PMID:28546340
- opa3: (Blastula:Dome, RNA in situ) PMID:20627962; (Cleavage:4-cell, RNA in situ) PMID:20627962; 1 more
- pknox1.2: (Hatching:Pec-fin, RNA in situ); (Blastula:512-cell, RNA in situ); 42 more
- rnasel3 (ribonuclease like 3): (Hatching:Pec-fin, RNA in situ); (Cleavage:4-cell, RNA in situ); 37 more
- crhbp: (Segmentation:26+ somites, RT-PCR) PMID:19366623; (Pharyngula:Prim-25, RT-PCR) PMID:19366623; 31 more
- cdca4: (Blastula:Dome, RT-PCR) PMID:17703193
- aqp9a: (Segmentation:10-13 somites, RNA in situ) PMID:30951885; (Larval:Protruding-mouth, RT-PCR) PMID:26287615
- valopb: (Larval:Day 6, RT-PCR) PMID:18036148
- pacsin2: (Pharyngula:Prim-5, RNA in situ); (Cleavage:64-cell, RT-PCR) PMID:35616009; 12 more
- kmt2ba: (Cleavage:32-cell, RNA in situ) PMID:18231586; (Cleavage:2-cell, RNA in situ) PMID:18231586; 11 more
- vsx1: (Larval:Protruding-mouth, RT-PCR) PMID:19344499; (Larval:Day 4, RT-PCR) PMID:32169084; 3 more
- psma5: (Segmentation:1-4 somites, RNA in situ); (Blastula:Oblong, RNA in situ); 32 more
- qtman: (Zygote:1-cell, RNA in situ); (Segmentation:14-19 somites, RNA in situ); 32 more
- tdgf1: (Blastula:High, RT-PCR) PMID:35222539; (Blastula:High, RT-PCR) PMID:36149406; 30 more
- dre-mir-26b: (Pharyngula:Prim-15, northern) PMID:22215807; (Cleavage:16-cell, RT-PCR) PMID:22215807; 43 more
- uxt: (Gastrula:Shield, RNA in situ); (Gastrula:Shield, RNA in situ) PMID:25617435; 39 more
- ripor2: (Larval:Day 4, RT-PCR) PMID:24687993; (Pharyngula:Prim-5, RT-PCR) PMID:24687993
- tmx3a: (Hatching:Long-pec, RT-PCR) PMID:20485507
- rbm28 (RNA binding motif protein 28): (Gastrula:50%-epiboly, RT-PCR) PMID:41797481
- mrpl10: (Hatching:Long-pec, RNA in situ); (Segmentation:14-19 somites, RNA in situ); 32 more
- ehmt1b: (Blastula:Sphere, RNA in situ) PMID:18231586; (Cleavage:64-cell, RNA in situ) PMID:18231586; 11 more
- tshba: (Segmentation:5-9 somites, RT-PCR) PMID:30448381; (Pharyngula:High-pec, RT-PCR) PMID:12606280; 18 more
- rhot2: (Cleavage:8-cell, RT-PCR) PMID:31824944; (Hatching:Long-pec, RNA in situ) PMID:26482085; 10 more
- slc7a1b: (Pharyngula:High-pec, RNA in situ); (Cleavage:4-cell, RNA in situ); 32 more
- lrrk2: (Larval:Protruding-mouth, western) PMID:20421934; (Larval:Protruding-mouth, western) PMID:27265751; 35 more
- fam168a: (Hatching:Long-pec, RT-PCR) PMID:32745624; (Pharyngula:Prim-5, RT-PCR) PMID:32745624; 2 more
- fgf1a: (Larval:Day 5, RT-PCR) PMID:37009414; (Segmentation:5-9 somites, RT-PCR) PMID:26663717; 3 more
- mdkb: (Gastrula:90%-epiboly, RT-PCR) PMID:11133157; (Hatching:Long-pec, RT-PCR) PMID:34026760; 4 more
- shtn1: (Pharyngula:Prim-25, RNA in situ) PMID:31434971; (Segmentation:14-19 somites, RNA in situ) PMID:32406957; 5 more
- mxe: (Juvenile:Days 30-44, RT-PCR) PMID:31348603; (Adult, RT-PCR) PMID:31348603; 1 more
- btbd6a: (Gastrula:Bud, RT-PCR) PMID:20080956; (Gastrula:90%-epiboly, RT-PCR) PMID:20080956; 12 more
- atp6ap2: (Larval:Day 5, RT-PCR) PMID:22465374
- gad2: (Larval:Day 4, RT-PCR) PMID:28775328; (Larval:Day 4, RT-PCR) PMID:33979209; 18 more
- znf1005: (Gastrula:Shield, RNA in situ); (Blastula:1k-cell, RNA in situ); 32 more
- nog1: (Pharyngula:Prim-5, RT-PCR) PMID:35406651; (Pharyngula:Prim-5, RT-PCR) PMID:19129173; 7 more
- cpt1a2b: (Gastrula:Shield, RNA in situ) PMID:41307307; (Blastula:512-cell, RNA in situ) PMID:41307307; 2 more
- capns1b: (Segmentation:5-9 somites, RNA in situ) PMID:18265014; (Segmentation:10-13 somites, RT-PCR) PMID:18265014; 26 more
- ptpmt1 (protein tyrosine phosphatase mitochondrial 1): (Larval:Days 14-20, RT-PCR) PMID:39279645
- csde1: (Pharyngula:Prim-15, RT-PCR) PMID:30174136
- llgl2: (Cleavage:2-cell, RNA in situ) PMID:23482490
- sox2ot: (Larval:Day 5, RT-PCR) PMID:19767420; (Gastrula:Bud, northern) PMID:19767420; 6 more
- tm9sf3: (Blastula:High, RT-PCR) PMID:20820770; (Cleavage:16-cell, RT-PCR) PMID:20820770; 32 more
- carmil3: (Pharyngula:High-pec, RT-PCR) PMID:26426389; (Gastrula:Shield, RT-PCR) PMID:26426389; 33 more
- carmil1 (capping protein regulator and myosin 1 linker 1): (Segmentation:20-25 somites, RT-PCR) PMID:26426389; (Cleavage:4-cell, RT-PCR) PMID:26426389; 34 more
- hgh1: (Blastula:Sphere, RNA in situ); (Segmentation:14-19 somites, RNA in situ); 32 more
- cirbpa: (Gastrula:90%-epiboly, RNA in situ); (Segmentation:20-25 somites, RNA in situ); 32 more
- b3galt6 (beta-1,3-galactosyltransferase 6): (Adult, RT-PCR) PMID:33363150
- wdr73: (Cleavage:16-cell, RNA in situ); (Cleavage:64-cell, RNA in situ); 38 more
- atp6v1h: (Pharyngula:Prim-5, RT-PCR) PMID:23375000; (Adult, RT-PCR) PMID:33061816; 10 more
- slc7a8a: (Hatching:Long-pec, RT-PCR) PMID:30448381; (Larval:Day 5, RT-PCR) PMID:31513589; 11 more
- adgre5b.3: (Blastula:512-cell, RT-PCR) PMID:25715737; (Segmentation:5-9 somites, RT-PCR) PMID:25715737; 37 more
- igf3: (Pharyngula:Prim-5, RT-PCR) PMID:19759899; (Pharyngula:Prim-5, RT-PCR) PMID:21084715; 92 more
- insrb: (Gastrula:Germ-ring, RNA in situ); (Zygote:1-cell, RT-PCR) PMID:36659257; 40 more
- esco2: (Cleavage:4-cell, RNA in situ); (Hatching:Pec-fin, RNA in situ); 32 more
- mc5ra: (Larval:Day 5, RT-PCR) PMID:26169937; (Pharyngula:High-pec, RT-PCR) PMID:22245570; 8 more
- nfe2l1b: (Segmentation:26+ somites, RT-PCR) PMID:24298298; (Larval:Day 4, RT-PCR) PMID:24298298; 16 more
- abca1b (ATP binding cassette subfamily A member 1b): (Larval:Days 7-13, RT-PCR) PMID:25201834
- suclg1: (Pharyngula:Prim-5, RNA in situ) PMID:24264597; (Hatching:Pec-fin, RNA in situ) PMID:24264597
- cobl (cordon-bleu WH2 repeat protein): (Larval:Day 5, RT-PCR) PMID:23203810; (Hatching:Long-pec, RT-PCR) PMID:23203810; 13 more
- mapkapk2b: (Larval:Protruding-mouth, RT-PCR) PMID:40429749
- ptch2: (Pharyngula:Prim-15, RT-PCR) PMID:23707737; (Pharyngula:Prim-25, RT-PCR) PMID:26365513; 9 more
- rars1: (Larval:Day 4, RT-PCR) PMID:34172899; (Larval:Protruding-mouth, RT-PCR) PMID:34172899
- pea15: (Hatching:Long-pec, RT-PCR) PMID:30618614
- psmf1: (Gastrula:Shield, RNA in situ); (Gastrula:75%-epiboly, RNA in situ); 32 more
- ncs1b: (Larval:Day 5, RT-PCR) PMID:35138910
- histh1l1: (Segmentation:5-9 somites, RNA in situ); (Blastula:512-cell, RNA in situ); 32 more
- hs3st1l2: (Gastrula:Shield, RNA in situ) PMID:17075882; (Blastula:256-cell, RNA in situ) PMID:17075882; 22 more
- hdgfl3: (Gastrula:90%-epiboly, RNA in situ); (Blastula:30%-epiboly, RNA in situ); 32 more
- tktb: (Larval:Day 5, RT-PCR) PMID:41533692
- acaa2: (Pharyngula:Prim-5, RNA in situ); (Segmentation:10-13 somites, RNA in situ); 32 more
- use1: (Larval:Day 5, RT-PCR) PMID:37718532
- asgr1a (asialoglycoprotein receptor 1a): (Gastrula:50%-epiboly, RT-PCR) PMID:31689552; (Pharyngula:Prim-25, RNA in situ); 75 more
- faim2a (Fas apoptotic inhibitory molecule 2a): (Pharyngula:Prim-15, RNA in situ); (Pharyngula:Prim-25, RNA in situ); 33 more
- tspan7 (tetraspanin 7): (Hatching:Long-pec, RT-PCR) PMID:31307377
- pxmp2: (Blastula:256-cell, RNA in situ); (Blastula:High, RNA in situ); 33 more
- hoxc6a: (Pharyngula:Prim-5, RT-PCR) PMID:23554940; (Pharyngula:Prim-25, RT-PCR) PMID:17851529; 2 more
- ptgs1: (Cleavage:16-cell, RNA in situ) PMID:16391234; (Blastula:Dome, RNA in situ) PMID:16391234; 6 more
- si:dkey-7i4.20: (Cleavage:4-cell, RNA in situ); (Cleavage:16-cell, RNA in situ); 32 more
- nrxn2a: (Segmentation:1-4 somites, RT-PCR) PMID:17041151; (Pharyngula:Prim-5, RT-PCR) PMID:17041151; 36 more
- rela: (Pharyngula:Prim-5, RT-PCR) PMID:21439961; (Larval:Protruding-mouth, RT-PCR) PMID:32321758; 3 more
- fbxo43: (Pharyngula:Prim-25, RNA in situ); (Gastrula:50%-epiboly, RNA in situ); 32 more
- trib3 (tribbles pseudokinase 3): (Larval:Protruding-mouth, RT-PCR) PMID:27851892; (Zygote:1-cell, RNA in situ) PMID:24292884; 4 more
- col1a1a: (Blastula:128-cell, expression assay) PMID:26256560; (Segmentation:20-25 somites, expression assay) PMID:26256560; 102 more
- fads2: (Segmentation:14-19 somites, RT-PCR) PMID:19615462; (Cleavage:16-cell, RT-PCR) PMID:19615462; 43 more
- mbnl2: (Segmentation:10-13 somites, RT-PCR) PMID:18606240; (Zygote:1-cell, RT-PCR) PMID:18606240; 9 more
- mxb: (Larval:Protruding-mouth, RT-PCR) PMID:20728541; (Hatching:Long-pec, RT-PCR) PMID:20728541; 9 more
- nog3: (Pharyngula:Prim-5, RT-PCR) PMID:19129173
- eno1a: (Larval:Protruding-mouth, RT-PCR) PMID:21468032; (Hatching:Long-pec, RT-PCR) PMID:30899431; 1 more
- map3k20a: (Larval:Protruding-mouth, RT-PCR) PMID:38060659
- gpc5a (glypican 5a): (Gastrula:Germ-ring, RNA in situ) PMID:24244720; (Gastrula:Germ-ring, RT-PCR) PMID:24244720; 26 more
- prdm12b: (Gastrula:50%-epiboly, RNA in situ) PMID:25867923; (Pharyngula:Prim-5, RNA in situ) PMID:30813944
- c3b.1: (Larval:Day 5, RT-PCR) PMID:24926798; (Larval:Day 6, RT-PCR) PMID:24926798; 14 more
- ptger1b: (Larval:Protruding-mouth, RT-PCR) PMID:41393511
- adra2b: (Larval:Day 5, RT-PCR) PMID:32209227
- itih2: (Adult, RT-PCR) PMID:16631158
- gata5: (Segmentation:5-9 somites, RT-PCR) PMID:20044811; (Segmentation:5-9 somites, RT-PCR) PMID:29162723; 11 more
- kcnj1a.6: (Larval:Day 5, RNA-seq) PMID:40217412
- cluha (CLUH binding protein of NUMT mRNA a): (Larval:Protruding-mouth, RT-PCR) PMID:21468032
- apex2: (Segmentation:5-9 somites, RNA in situ) PMID:31094706; (Larval:Day 4, RT-PCR) PMID:33514542; 2 more
- mgst3a: (Pharyngula:Prim-25, RNA in situ); (Pharyngula:Prim-15, RNA in situ); 2 more
- myh7ba: (Juvenile:Days 30-44, RNA-seq) PMID:40649845; (Larval:Day 5, RNA-seq) PMID:40649845
- cldn7b: (Cleavage:2-cell, RNA in situ) PMID:31887432
- exosc6: (Blastula:512-cell, mass spec) PMID:33600438; (Pharyngula:Prim-5, RNA in situ); 35 more
- mcoln1b: (Larval:Protruding-mouth, RT-PCR) PMID:23585356; (Zygote:1-cell, RNA in situ) PMID:23585356; 10 more
- hnrnpabb: (Cleavage:16-cell, RT-PCR) PMID:24474627; (Cleavage:32-cell, RT-PCR) PMID:24474627; 15 more
- neurl1b: (Gastrula:50%-epiboly, RNA in situ); (Gastrula:Germ-ring, RNA in situ); 4 more
- vps50: (Segmentation:5-9 somites, RNA in situ) PMID:30828385; (Pharyngula:Prim-5, RNA in situ) PMID:30828385
- rln3a: (Pharyngula:Prim-5, RT-PCR) PMID:19780785; (Blastula:Sphere, RT-PCR) PMID:19780785; 3 more
- g6pd: (Blastula:128-cell, RT-PCR) PMID:19014500; (Gastrula:90%-epiboly, RT-PCR) PMID:19014500; 30 more
- cspg4bb: (Larval:Day 5, RNA-seq) PMID:40649845
- stra6l: (Larval:Day 4, RT-PCR) PMID:29176573; (Larval:Protruding-mouth, RT-PCR) PMID:29176573; 7 more
- eloca: (Segmentation:26+ somites, RNA in situ); (Segmentation:1-4 somites, RNA in situ); 32 more
- suox: (Larval:Day 5, RT-PCR) PMID:39778749
- slc24a5: (Pharyngula:Prim-5, RT-PCR) PMID:21227923; (Pharyngula:Prim-5, RT-PCR) PMID:19540320; 2 more
- apool: (Pharyngula:Prim-5, RT-PCR) PMID:31662245
- stc1 (stanniocalcin 1): (Larval:Protruding-mouth, RT-PCR) PMID:33898465; (Larval:Day 4, RNA in situ) PMID:25561895
- hrasa: (Blastula:Dome, RNA in situ); (Cleavage:8-cell, RNA in situ); 32 more
- polr2d: (Segmentation:1-4 somites, RT-PCR) PMID:19201018; (Segmentation:1-4 somites, RT-PCR) PMID:17492136; 69 more
- gb:bi890045: (Larval:Protruding-mouth, RT-PCR) PMID:18213387
- rhogb: (Pharyngula:Prim-5, RT-PCR) PMID:16999953; (Adult, RT-PCR) PMID:15894457
- tead1a: (Gastrula:Bud, RNA in situ); (Gastrula:Shield, RNA in situ); 4 more
- eef1da: (Pharyngula:Prim-15, RNA in situ); (Cleavage:8-cell, RNA in situ); 32 more
- ephb3b: (Gastrula:90%-epiboly, expression assay) PMID:23234507; (Segmentation:1-4 somites, expression assay) PMID:23234507; 27 more
- nod2: (Hatching:Long-pec, RT-PCR) PMID:19699229; (Hatching:Long-pec, RT-PCR) PMID:27856326; 43 more
- depdc7a (DEP domain containing 7, paralog a): (Blastula:Sphere, RNA in situ) PMID:20423468
- sb:eu411: (Cleavage:64-cell, RNA in situ); (Blastula:128-cell, RNA in situ); 32 more
- rnd3a: (Hatching:Long-pec, RT-PCR) PMID:20811643; (Pharyngula:Prim-5, RT-PCR) PMID:20811643; 5 more
- glsl: (Larval:Protruding-mouth, RT-PCR) PMID:25999794
- oxa1l: (Hatching:Long-pec, expression assay) PMID:29213239
- fmnl1a: (Gastrula:Germ-ring, RT-PCR) PMID:23072729; (Cleavage:16-cell, RT-PCR) PMID:23072729; 34 more
- ugt5b1 (UDP glucuronosyltransferase 5 family, polypeptide B1): (Adult, RT-PCR) PMID:24728488
- sgcg: (Larval:Day 5, immunohistochemistry) PMID:15707578; (Hatching:Long-pec, western) PMID:16650823; 1 more
- wnt8b: (Gastrula:Bud, RT-PCR) PMID:16894598; (Gastrula:Bud, RT-PCR) PMID:7600994; 24 more
- ch25h: (Pharyngula:High-pec, RNA in situ); (Cleavage:64-cell, RNA in situ); 32 more
- zbtb14: (Cleavage:4-cell, RNA in situ); (Pharyngula:Prim-15, RNA in situ); 32 more
- glis2a: (Gastrula:Shield, RT-PCR) PMID:24069149; (Pharyngula:Prim-5, RT-PCR) PMID:24069149; 1 more
- gng13a: (Larval:Day 6, RT-PCR) PMID:19786091; (Segmentation:10-13 somites, RT-PCR) PMID:19786091; 4 more
- egr4: (Segmentation:5-9 somites, RNA in situ) PMID:36459505
- smad5: (Hatching:Long-pec, northern) PMID:10207140; (Blastula:Sphere, northern) PMID:10207140; 87 more
- hmga1a: (Gastrula:Bud, RNA in situ); (Gastrula:50%-epiboly, RNA in situ); 51 more
- il10rb: (Gastrula:Shield, RNA in situ) PMID:17371995; (Larval:Protruding-mouth, RNA in situ) PMID:17371995; 5 more
- si:ch211-264f5.2: (Hatching:Pec-fin, RNA in situ); (Pharyngula:Prim-15, RNA in situ); 32 more
- mul2: (Gastrula:90%-epiboly, RNA in situ); (Blastula:Sphere, RNA in situ); 34 more
- tyk2: (Larval:Day 4, RT-PCR) PMID:29453195
- kif5c: (Blastula:256-cell, RT-PCR) PMID:23684767; (Segmentation:5-9 somites, RT-PCR) PMID:23684767; 40 more
- ugt5b4: (Adult, RT-PCR) PMID:24728488
- ccnf: (Larval:Day 5, RT-PCR) PMID:28444311; (Adult, RT-PCR) PMID:28444311; 17 more
- igf1ra (insulin like growth factor 1a receptor): (Blastula:Sphere, immunohistochemistry) PMID:11956169; (Gastrula:Bud, RNA in situ) PMID:15602699; 152 more
- nfil3-6: (Larval:Days 7-13, RT-PCR) PMID:35345456
- galnt18b: (Pharyngula:Prim-25, RT-PCR) PMID:25026003; (Pharyngula:Prim-5, RT-PCR) PMID:25026003; 8 more
- xcr1b.3: (Pharyngula:Prim-5, RT-PCR) PMID:19022503; (Pharyngula:High-pec, RT-PCR) PMID:19022503; 41 more
- stil: (Juvenile:Days 30-44, RT-PCR) PMID:23166330; (Pharyngula:Prim-5, RNA in situ) PMID:17576815; 3 more
- blm: (Blastula:1k-cell, RNA in situ) PMID:17483412; (Gastrula:50%-epiboly, RNA in situ) PMID:17483412; 27 more
- csf1a: (Adult, RT-PCR) PMID:38173722
- casq1a: (Pharyngula:Prim-5, RT-PCR) PMID:20878432
- chrnb1l: (Hatching:Pec-fin, RT-PCR) PMID:22580045; (Pharyngula:Prim-15, RT-PCR) PMID:22580045; 20 more
- rnf152: (Segmentation:1-4 somites, RT-PCR) PMID:29276941; (Blastula:Sphere, RT-PCR) PMID:29276941; 36 more
- gadd45ab: (Larval:Protruding-mouth, RNA in situ) PMID:20850014; (Pharyngula:Prim-5, RT-PCR) PMID:19129914
- cryaa: (Pharyngula:Prim-5, RT-PCR) PMID:29201567; (Pharyngula:Prim-5, RT-PCR) PMID:24751692; 30 more
- npm3: (Adult, RT-PCR) PMID:21575170
- myh9b: (Pharyngula:Prim-5, RNA in situ) PMID:25446029; (Hatching:Long-pec, RNA in situ) PMID:39503257; 32 more
- mrpl27: (Blastula:30%-epiboly, RNA in situ); (Zygote:1-cell, RNA in situ); 32 more
- nr1i2 (nuclear receptor subfamily 1, group I, member 2): (Larval:Protruding-mouth, RT-PCR) PMID:31868891; (Pharyngula:Prim-5, RT-PCR) PMID:31600704; 1 more
- hars: (Segmentation:14-19 somites, RNA in situ) PMID:31134197; (Gastrula:Bud, RNA in situ) PMID:29744287; 5 more
- itln6: (Pharyngula:Prim-25, RT-PCR) PMID:19100836; (Pharyngula:High-pec, RT-PCR) PMID:19100836; 14 more
- mpv17l: (Larval:Day 6, RT-PCR) PMID:30833296
- mrps24: (Zygote:1-cell, RNA in situ); (Pharyngula:High-pec, RNA in situ); 32 more
- lrrc3cb: (Blastula:256-cell, RNA in situ); (Segmentation:5-9 somites, RNA in situ); 32 more
- fgf2: (Segmentation:10-13 somites, western) PMID:20396962; (Segmentation:26+ somites, RNA in situ) PMID:36841347; 11 more
- fuom: (Gastrula:50%-epiboly, RNA in situ); (Segmentation:5-9 somites, RNA in situ); 11 more
- mms22l: (Hatching:Long-pec, RT-PCR) PMID:41446536
- slc30a5: (Gastrula:Shield, RNA in situ); (Blastula:1k-cell, RT-PCR) PMID:21596156; 70 more
- apoa4b.1: (Pharyngula:Prim-5, RT-PCR) PMID:24112639; (Larval:Days 14-20, RT-PCR) PMID:29448196; 2 more
- itln1: (Segmentation:14-19 somites, RT-PCR) PMID:19100836; (Larval:Day 5, RT-PCR) PMID:19100836; 14 more
- pigp: (Cleavage:8-cell, RNA in situ) PMID:19465602; (Blastula:Sphere, RNA in situ) PMID:19465602; 1 more
- hoxa4a: (Larval:Day 4, RT-PCR) PMID:42201244; (Pharyngula:Prim-5, RT-PCR) PMID:42201244; 7 more
- amh: (Hatching:Pec-fin, RT-PCR) PMID:17937319; (Larval:Day 5, RT-PCR) PMID:17937319; 24 more
- smyhc1: (Pharyngula:Prim-5, RNA in situ) PMID:31914689; (Larval:Days 14-20, RT-PCR) PMID:31914689; 7 more
- nlrp1: (Hatching:Long-pec, RT-PCR) PMID:30150286; (Cleavage:64-cell, RT-PCR) PMID:30150286; 5 more
- prr12a: (Cleavage:2-cell, RNA in situ) PMID:38674426; (Cleavage:64-cell, RNA in situ) PMID:38674426; 2 more
- ccdc80l1: (Blastula:512-cell, RT-PCR) PMID:22384085; (Segmentation:10-13 somites, RT-PCR) PMID:22384085; 32 more
- dhx15: (Hatching:Long-pec, RT-PCR) PMID:31691804; (Larval:Day 5, RT-PCR) PMID:31691804; 15 more
- haus3: (Larval:Protruding-mouth, RT-PCR) PMID:26269593; (Pharyngula:Prim-5, RT-PCR) PMID:26269593; 4 more
- gemin2: (Gastrula:75%-epiboly, RNA in situ); (Segmentation:5-9 somites, RNA in situ); 38 more
- hspb9l: (Larval:Protruding-mouth, RT-PCR) PMID:17888590; (Pharyngula:Prim-5, RT-PCR) PMID:17888590; 7 more
- ranbp3b: (Segmentation:10-13 somites, RNA in situ); (Cleavage:4-cell, RNA in situ); 32 more
- kctd10: (Gastrula:90%-epiboly, RNA in situ) PMID:24705121; (Gastrula:90%-epiboly, RNA in situ); 73 more
- pbrm1l: (Cleavage:2-cell, RNA in situ); (Gastrula:Shield, RNA in situ); 32 more
- LOC147839571: (Gastrula:50%-epiboly, RNA in situ) PMID:28623229; (Blastula:30%-epiboly, RNA in situ) PMID:28623229; 1 more
